# negative regulation of cholesterol efflux (GO:0090370)

Organism: Mus musculus
Source: miEAA, GO Annotations mature

microRNAs (7):
- mmu-miR-33-5p
- mmu-miR-144-3p
- mmu-miR-148a-3p
- mmu-miR-128-3p
- mmu-miR-302a-3p
- mmu-miR-19b-3p
- mmu-miR-26a-5p
